Organism: Homo sapiens
Source: ChEA3 tissue library, brain
Content: genes co-expressed with the factor in samples of this tissue

Co-expressed genes (300):
VDAC2P1, LLPHP2, GAPDHP16, POLR2CP1, KRTAP11-1, DSCR8, METTL21AP1, AF121897.4, C21orf140, RNGTTP1, UMODL1, RPS26P5, RPL12P9, RBPMSLP, TMEM97P1, RPL18AP2, RPS26P4, KRTAP8-1, MRPL51P2, PDXK, DSTNP1, AP000322.53, CH507-396I9.3, KRTAP6-1, AP001425.14,
CH507-9B2.1, KRTAP19-8, KRTAP7-1, PRM1, PRM2, LIPI, CH507-9B2.4, TPTE, HMGN1P2, FBXW11P1, RP11-2H8.3, SAMSN1, ABCG1, RP11-718M20.5, FDX1P2, H2BC1, TIMM9P2, SSR4P1, DPRXP5, KRTAP20-1, DNMT3L, NEK4P1, TPT1P1, RPL37P3, KRTAP20-4,
SLC6A6P1, AP000295.9, ERG, SLC5A3, TSPEAR, SPATA20P1, TRAPPC10, CBR3, AP000275.64, ITSN1, ZNF299P, RIMKLBP1, SMIM11, AF165138.7, RBM11, FTCD, PWP2, DEFB124, TRPM2, ETS2, RBMX2P1, DYRK1A, RNF6P1, AGPAT3, EVA1C,
KRTAP20-3, UBASH3A, H2AC1, ICOSLG, DNAJC28, RPS9P1, NCAM2, ITGB2, RAD23BP3, KRTAP19-6, TCP10L, MAP3K7CL, PCBP2P1, SON, AP000563.2, KCNE2, MORC3, CYCSP42, B3GALT5, TCP10L2, IFNAR1, RIPK4, IRGC, DSCAM, AC004022.8,
BACH1, TMPRSS2, BX072566.1, SNRPGP13, VPS26C, SPATC1L, KRTAP20-2, TMPRSS3, PCBP3, DSCR4, RPL39P40, CLDN17, SLC37A1, KRTAP8-2P, MX2, SIM2, RUNX1, IL10RB, DIP2A, C2CD2, SYNJ1, SH3BGR, ADAMTS5, ADARB1, ERLEC1P1,
KRTAP8-3P, ATP5MFP1, CLDN14, TEKT4, AC138517.6, BRWD1, MTR, IGSF5, USP25, USF1P1, CH507-9B2.9, CLIC6, DOP1B, HLCS, URB1, CH507-9B2.3, ZBTB21, XXBAC-BPGBPG24O18.1, H2AZP1, MICB, KRTAP22-2, AL354822.1, OR7E162P, ACTL9, BP-21201H5.1,
RPL37P4, PFKL, CH507-152C13.3, ERVFRD-1, TUBA3C, SNRPGP4, SNX19P3, PPP1R2P2, PRDM15, KCNE1, CLDN8, PKNOX1, LOC102723475, RPSAP64, GET1, IFNAR2, LCA5L, PDPR, KRTAP22-1, CBR1, FAM3B, WASHC4, AP000457.2, ZNF84, RUNX2,
LTN1, ZNF136, EXOSC3P1, HSPA13, AC016907.2, IFNGR2, FXYD3, C21orf91, GRIK1, TEKT4P2, OLIG2, NRIP1, HSF2BP, HEMK2, STARD8, PRMT2, BP-2171C21.6, RPS5P2, RSPH1, RP11-403D15.1, CA5A, SETD4, RP11-529P9.1, TMEM50B, CH507-9B2.5,
LRRC3, WDR97, HUNK, ERVW-1, WDR4, PRAMEF17, PAXBP1, BACE2, SLC6A19, KRT18P41, SIK1, RP13-395E19.4, RPS26P21, CYP4F3, PRKG1, RP11-146D12.5, PIGP, PDE9A, KCNJ6, RP11-157K17.5, RP11-484L7.2, DYNAP, JAM2, TNP1, RP11-153M7.3,
CEP162, CHODL, ZNF66, OLIG1, KCNH6, AC008914.1, RRP1, RWDD2B, CRYAA, H2AP, OR1B1, FAM169BP, MCOLN3, MRLN, USP16, RNF125, RP11-749H20.3, RP11-239C9.1, ADAMTS1, HPN, CH507-42P11.8, DCLRE1C, SLC2A5, SAR1B, RDH16,
PDE6A, PCP4, TMPRSS11B, KLRD1, RP11-262H14.5, ABCC13, LRRC25, BTF3P6, LINC02898, RNF135, KCNJ5, DONSON, SLFN12L, SSR1, HOXA13, EFCAB3, NXNL2, MRPL39, SHISAL2A, INTS6, MMS22L, FAM90A6P, CTD-2554C21.2, MORF4L1P7, SLC22A25,
MTND5P1, SERPINA10, GALR1, LDHAL6CP, HSD17B13, MEMO1P1, DUXAP9, MCM3AP, SMIM11B, ADGRF2P, EIF4E, RIMKLB, GTF2IP9, SRSF9P1, GVQW1, SACK1F, KRT18P31, GCSAML, RP4-701O16.5, PLA2G2D, MTCO3P42, YBEY, HNRNPH1, AL365202.1, POFUT2

Transcription factor: AIRE (autoimmune regulator)
